P2RY11
Homo sapiens, miEAA, NPInter precursor

microRNAs (3):
hsa-mir-150, hsa-mir-3176, hsa-mir-99a
